GO term: poly(C) RNA binding
Species: Sus scrofa
Database: Gene Ontology annotations
Description: Binding to a sequence of cytosine residues in an RNA molecule.
Identifier: GO:0017130
Synonyms: poly(rC) binding
Parent terms: is a poly-pyrimidine tract binding
Aspect: molecular function
Evidence codes: IEA electronic annotation

Genes annotated directly (1):
- LOC102165761 (heterogeneous nuclear ribonucleoprotein U): enables, IEA
